# phosphodiesterase I activity

Organism: Arabidopsis thaliana
Source: Gene Ontology annotations
Aspect: molecular function
Evidence codes: IDA direct assay; IEA electronic annotation; ISS sequence or structural similarity

Catalysis of the sequential hydrolytic removal of 5'-nucleotides from the 3'-hydroxy termini of 3'-hydroxy-terminated oligonucleotides.

Genes annotated directly (2):
- ARP (apurinic endonuclease-redox protein): enables, IDA PMID:27836324
- AT1G48360 (zinc ion binding/nucleic acid binding/hydrolase): enables, IEA; ISS

Identifier: GO:0004528
Parent terms: is a exonuclease activity; is a phosphoric diester hydrolase activity
